facial nerve structural organization (GO:0021612)
Homo sapiens, miEAA, GO Annotations indirect mature

microRNAs (88):
hsa-miR-3187-5p, hsa-miR-6893-5p, hsa-miR-196a-3p, hsa-miR-6741-3p, hsa-miR-6867-3p, hsa-miR-4668-5p, hsa-miR-6861-5p, hsa-miR-367-3p, hsa-miR-6780a-3p, hsa-miR-7851-3p, hsa-miR-4287, hsa-miR-4738-3p, hsa-miR-6512-5p, hsa-miR-6860, hsa-miR-487a-3p, hsa-miR-5589-5p, hsa-miR-20a-5p, hsa-miR-6808-5p, hsa-miR-330-3p, hsa-miR-130b-3p, hsa-miR-455-3p, hsa-miR-4685-3p, hsa-miR-7110-3p, hsa-miR-6769b-3p, hsa-miR-4327,
hsa-miR-25-3p, hsa-miR-1827, hsa-miR-4537, hsa-miR-766-3p, hsa-miR-5586-3p, hsa-miR-17-5p, hsa-miR-4723-3p, hsa-miR-5189-5p, hsa-miR-6720-5p, hsa-miR-7111-3p, hsa-miR-1238-3p, hsa-miR-150-5p, hsa-miR-6512-3p, hsa-miR-511-5p, hsa-miR-425-5p, hsa-miR-612, hsa-miR-100-5p, hsa-miR-6885-3p, hsa-miR-124-3p, hsa-miR-6729-5p, hsa-miR-940, hsa-miR-93-5p, hsa-miR-4469, hsa-miR-5691, hsa-miR-92b-3p,
hsa-miR-3192-5p, hsa-miR-6892-3p, hsa-miR-130b-5p, hsa-miR-4486, hsa-miR-490-3p, hsa-miR-503-3p, hsa-miR-6881-3p, hsa-miR-6845-3p, hsa-miR-6516-5p, hsa-miR-363-3p, hsa-miR-642a-5p, hsa-miR-4753-3p, hsa-miR-5694, hsa-miR-3117-5p, hsa-miR-142-3p, hsa-miR-4649-5p, hsa-miR-939-3p, hsa-miR-4325, hsa-miR-2276-5p, hsa-miR-7113-3p, hsa-miR-32-5p, hsa-miR-4793-3p, hsa-miR-7703, hsa-miR-6499-3p, hsa-miR-6849-3p,
hsa-miR-335-5p, hsa-miR-508-5p, hsa-miR-6805-3p, hsa-miR-661, hsa-miR-20a-3p, hsa-miR-1207-3p, hsa-miR-92a-3p, hsa-miR-1285-3p, hsa-miR-4252, hsa-miR-670-3p, hsa-miR-154-3p, hsa-miR-3183, hsa-miR-3124-3p
